Organism: Homo sapiens
Source: DisGeNET, all sources
Class: Finding

Score 0.1 to 0.3 (10):
- GPC4 (glypican 4)
- FLNB (filamin B)
- KIF22 (kinesin family member 22)
- SMARCA2 (SWI/SNF related BAF chromatin remodeling complex subunit ATPase 2)
- AMMECR1 (AMMECR nuclear protein 1)
- SETD5 (SET domain containing 5)
- GATAD2B (GATA zinc finger domain containing 2B)
- WDR19 (WD repeat domain 19)
- B3GALT6 (beta-1,3-galactosyltransferase 6)
- RNU4ATAC (RNA, U4atac small nuclear)

Disease: Broad distal phalanx of finger
UMLS: C1850630
